# regulation of cellular response to transforming growth factor beta stimulus

Organism: Homo sapiens
Source: Harmonizome dataset GO Biological Process Annotations
Set type: biological process
Association: gene-biological process associations from curated gene annotations
Measurement: association by literature curation

Genes (102):
- TGFBR2 (transforming growth factor beta receptor 2)
- TGFB1I1 (transforming growth factor beta 1 induced transcript 1)
- CD109 (CD109 molecule)
- CAV3 (caveolin 3)
- USP15 (ubiquitin specific peptidase 15)
- ADAM17 (ADAM metallopeptidase domain 17)
- PPP1CB (protein phosphatase 1 catalytic subunit beta)
- LTBP1 (latent transforming growth factor beta binding protein 1)
- HTRA3 (HtrA serine peptidase 3)
- TGFBR1 (transforming growth factor beta receptor 1)
- BCL9 (BCL9 transcription coactivator)
- NKX2-1 (NK2 homeobox 1)
- NPNT (nephronectin)
- NEDD4L (NEDD4 like E3 ubiquitin protein ligase)
- SIRT1 (sirtuin 1)
- CITED2 (Cbp/p300 interacting transactivator with ED-rich tail 2)
- ZNF703 (zinc finger protein 703)
- PPP1CA (protein phosphatase 1 catalytic subunit alpha)
- CHST11 (carbohydrate sulfotransferase 11)
- FAM89B (family with sequence similarity 89 member B)
- PPP1CC (protein phosphatase 1 catalytic subunit gamma)
- ZEB1 (zinc finger E-box binding homeobox 1)
- ENG (endoglin)
- CAV2 (caveolin 2)
- GLG1 (golgi glycoprotein 1)
- IL17F (interleukin 17F)
- TP53 (tumor protein p53)
- FLCN (folliculin)
- SNX6 (sorting nexin 6)
- ING2 (inhibitor of growth family member 2)
- HIPK2 (homeodomain interacting protein kinase 2)
- CRIPTO (cripto, EGF-CFC family member)
- HTRA4 (HtrA serine peptidase 4)
- SKI (SKI proto-oncogene)
- PPP1R15A (protein phosphatase 1 regulatory subunit 15A)
- SOX11 (SRY-box transcription factor 11)
- SMURF2 (SMAD specific E3 ubiquitin protein ligase 2)
- PIN1 (peptidylprolyl cis/trans isomerase, NIMA-interacting 1)
- UCHL5 (ubiquitin C-terminal hydrolase L5)
- TGFBR3 (transforming growth factor beta receptor 3)
- SKOR2 (SKI family transcriptional corepressor 2)
- LEMD3 (LEM domain containing 3)
- BCL9L (BCL9 like)
- RNF111 (ring finger protein 111)
- STRAP (serine/threonine kinase receptor associated protein)
- MTMR4 (myotubularin related protein 4)
- DAND5 (DAN domain BMP antagonist family member 5)
- PBLD (phenazine biosynthesis like protein domain containing)
- SNX25 (sorting nexin 25)
- CDKN2B (cyclin dependent kinase inhibitor 2B)
- PMEPA1 (prostate transmembrane protein, androgen induced 1)
- SNW1 (SNW domain containing 1)
- ONECUT1 (one cut homeobox 1)
- STK11 (serine/threonine kinase 11)
- LDLRAD4 (low density lipoprotein receptor class A domain containing 4)
- FBN1 (fibrillin 1)
- EID2 (EP300 interacting inhibitor of differentiation 2)
- HTRA1 (HtrA serine peptidase 1)
- NREP (neuronal regeneration related protein)
- PDPK1 (3-phosphoinositide dependent protein kinase 1)
- SMAD7 (SMAD family member 7)
- THBS1 (thrombospondin 1)
- LTBP4 (latent transforming growth factor beta binding protein 4)
- ZFYVE9 (zinc finger FYVE-type containing 9)
- ITGA3 (integrin subunit alpha 3)
- BAMBI (BMP and activin membrane bound inhibitor)
- ASPN (asporin)
- SKIL (SKI like proto-oncogene)
- TGFB3 (transforming growth factor beta 3)
- MYOCD (myocardin)
- SMAD2 (SMAD family member 2)
- XPO1 (exportin 1)
- STUB1 (STIP1 homology and U-box containing protein 1)
- SKOR1 (SKI family transcriptional corepressor 1)
- VASN (vasorin)
- SMAD4 (SMAD family member 4)
- CDKN1C (cyclin dependent kinase inhibitor 1C)
- LRG1 (leucine rich alpha-2-glycoprotein 1)
- PEG10 (paternally expressed 10)
- UBC (ubiquitin C)
- CITED1 (Cbp/p300 interacting transactivator with ED-rich tail 1)
- DAB2 (DAB adaptor protein 2)
- WNT1 (Wnt family member 1)
- TRIM33 (tripartite motif containing 33)
- ADAMTSL2 (ADAMTS like 2)
- SMAD6 (SMAD family member 6)
- AXIN1 (axin 1)
- PPM1A (protein phosphatase, Mg2+/Mn2+ dependent 1A)
- SMAD3 (SMAD family member 3)
- UBB (ubiquitin B)
- TGFB1 (transforming growth factor beta 1)
- CIDEA (cell death inducing DFFA like effector a)
- UBA52 (ubiquitin A-52 residue ribosomal protein fusion product 1)
- PRDM16 (PR/SET domain 16)
- MEN1 (menin 1)
- SMURF1 (SMAD specific E3 ubiquitin protein ligase 1)
- FBN2 (fibrillin 2)
- HSPA5 (heat shock protein family A (Hsp70) member 5)
- GIPC1 (GIPC PDZ domain containing family member 1)
- RPS27A (ribosomal protein S27a)
- ITGA8 (integrin subunit alpha 8)
- ONECUT2 (one cut homeobox 2)

Link: http://amigo.geneontology.org/amigo/term/GO:1903844
